cytosolic ribosome hibernation
Xenopus tropicalis, Gene Ontology annotations

A cellular process that results in the silencing of ribosomes in quiescent cells. Quiescence takes place when cells encounter unfavorable conditions and cease to grow in bacteria and yeast. It also takes place in some specialized cells in higher eukaryotes, such as eggs. Ribosomes in a hibernation state are kept silent via association with proteins with inhibitory and protective functions.

Identifier: GO:0141014
Synonyms: ribosome hibernation
Parent terms: is a negative regulation of cytoplasmic translation
Aspect: biological process
Evidence codes: IBA biological aspect of ancestor

Genes annotated directly (1):
- dap (death-associated protein): involved in, IBA
